Organism: Homo sapiens
Source: Rat Genome Database Pathway Ontology annotations
Evidence codes: EXP inferred from experiment

Genes annotated directly: EXP from SMPDB (60):
TNNT3, ATP1A1, ADRB1, CACNB1, ATP1B1, KCNH2, SCN5A, ITPR1, PLN, KCNJ8, ATP1A4, TPM1, ATP1A2, TNNI1, SNTB1, KCNA5, TPM2, CACNA1H, KCNK1, KCNQ1, CACNA1G, HCN4, KCNE2, TNNC2, PLCB1,
KCNE1, KCND3, AGTR1, TNNI3, PRKACA, KCNIP2, CHRM2, ATP1B4, SNTB2, CALM1, CACNA2D2, RYR2, ABCC8, KCNJ3, ABCC9, ALG10B, ATP1B3, KCNJ4, MYLK, ATP1A3, PRKAR1A, ATP1B2, CACNA1C, KCNJ2, SLC8A1,
KCNJ5, TNNT1, TNNT2, FXYD2, ATP2A2, DLG1, SNTA1, KCNJ11, TNNI2, TNNC1

Pathway: amlodipine pharmacodynamics pathway
The pathway of amlodipine-target interaction and of the biochemical or  physiological responses to drug. Amlodipine, a calcium channel blocker is used to lower blood pressure. Genetic variations can cause differences in the response of the organism to the drug.
Identifier: PW:0001661
Parent terms: is a amlodipine drug pathway
